Kinase: WEE1 (WEE1 G2 checkpoint kinase)
Organism: Homo sapiens
Source: KEA3, HIPPIE library
Content: binding partners from HIPPIE

Interacting proteins (58):
ARRB2 BCR BRD8 BRPF3 BRSK1 BRSK2 BTRC CASP3 CBY1 CCNB1 CCNE1 CCNE2 CCNYL1 CDC25A CDC25B CDCA3 CDK1 CDK2 CEP350 CGN CNBP CRK CSNK1A1 CSNK2A1 DENND4C
EEF2 FBXW11 H2BC21 KCTD3 KIF13B MCM2 MCM4 MUS81 NEDD4 NEK6 NPAT PAXIP1 PCBP1 PIN1 PLK1 RUSC2 SFN SKP2 SMAD3 SPAG9 SPTBN1 TNIP2 TRIM25 USP15 VIM
WDFY3 WEE1 XPO1 YEATS4 YWHAB YWHAG YWHAQ YWHAZ
